# oocyte/zygote/embryo maturation arrest 6

Organism: Homo sapiens
Source: Rat Genome Database disease ontology annotations
Evidence codes: IAGP association of genotype and phenotype

An oocyte/zygote/embryo maturation arrest that is characterized by primary infertility due to defective sperm-binding to an abnormally thin zona pellucida (ZP) in patient oocytes and that has material basis in homozygous mutation in the ZP2 gene on chromosome 16p12.3-p12.2.

Genes annotated directly (2):
- ZP2 (zona pellucida glycoprotein 2): IAGP from ClinVar; IAGP from OMIM; IAGP from ClinVar PMID:25741868
- ZP3 (zona pellucida glycoprotein 3): IAGP from ClinVar PMID:28886344

Identifier: DOID:0061308
Synonyms: oocyte maturation defect 6; OOMD6; OZEMA6
Parent terms: is a autosomal recessive disease; is a oocyte/zygote/embryo maturation arrest; is a Female Infertility
